Set: BIOCARTA_RAB_PATHWAY
Species: Mus musculus
Database: MSigDB 2026.2.Mm, BioCarta pathways
Description: Rab GTPases Mark Targets In The Endocytotic Machinery. The eukaryotic cell contains compartments with distinct functions bounded by lipid bilayer membranes. The movement of membrane vesicles between these compartments allows proteins in the secretory pathway to move outward from the endoplasmic reticulum (ER) to the Golgi, trans Golgi network (TGN), secretory vesicles, and the plasma membrane and to be secreted into the extracellular environment. The trafficking of membrane vesicles is also essential for endocytosis and the movement of material from the extracellular environment into the early endosome (EE), late endosome (LE) and lysosome. The movement of vesicles and their contents between these compartments and their secretion are essential for a host of cellular functions, including the release of neurotransmitters and hormones. The movement of membrane vesicles between all of these compartments is regulated by members of the Rab family of GTPases, part of the ras superfamily of genes, regulated through binding of GTP and hydrolysis of bound GTP to GDP. At least eleven yeast genes in this family have been identified as Ypts, yeast transport proteins, and over sixty mammalian Rab genes have been identified in this highly conserved gene family. The products of the Rab genes regulate specific steps in vesicle transport. Rab1 is involved in the movement of membranes from the ER through the Golgi. Rab3 regulates secretory vesicle release and Rab27 is also involved in regulated release of secreted proteins. Rab5, 7 and 9 contribute to endocytosis while Rab4 and Rab11 mediate recycling from the endosome back to the plasma membrane. Rab11 is involved in both endocytosis and exocytosis. As with other Ras family GTPases, the activity of Rabs is regulated by guanine-nucleotide exchange factors (GEFs) and GAPs (GTPase activating proteins). Downstream effectors must also interact with Rabs to transmit their signals regulating each step of the membrane trafficking pathways including vesicle formation, movement of vesicles between compartments, vesicle docking, fusion and membrane remodeling. Downstream effectors of the Rabs include Rabphilin-3 (vesicle movement effector for Rab3), Rabphilin-11 (vesicle formation effector for Rab11), and EEA1 (vesicle fusion and membrane remodeling). If Rabs are involved in more than one role and other components of Rab signaling also interact with more than one Rab this will further increase the complexity of the system. Elucidating the interaction of Rabs and regulation of vesicle trafficking by other signaling pathways will be a key area of research in the future.

Members (12):
- Rab6a (RAB6A, member RAS oncogene family)
- Rab3a (RAB3A, member RAS oncogene family)
- Rab9 (RAB9, member RAS oncogene family)
- Rab27a (RAB27A, member RAS oncogene family)
- Rab1a (RAB1A, member RAS oncogene family)
- Pp2d1 (protein phosphatase 2C-like domain containing 1)
- Rab11a (RAB11A, member RAS oncogene family)
- Acta1 (actin alpha 1, skeletal muscle)
- Rab7 (RAB7, member RAS oncogene family)
- Rab2a (RAB2A, member RAS oncogene family)
- Rab8a (RAB8A, member RAS oncogene family)
- Rab4a (RAB4A, member RAS oncogene family)
